type 1 diabetes mellitus 2
Danio rerio, Alliance of Genome Resources disease annotations

A type 1 diabetes mellitus that has material basis in autosomal dominant inheritance of mutation of the INS gene on chromosome 11p15.5.

Identifier: DOID:0110741
Synonyms: IDDM2; insulin-dependent diabetes mellitus 2; T1D2
Parent terms: is a autosomal dominant disease; is a inherited metabolic disorder; is a type 1 diabetes mellitus
Evidence codes: IEA electronic annotation

Associated genes (5):
- hk2 (hexokinase 2): implicated via orthology, IEA based on Hk2 (Mmu)
- igf2a (insulin like growth factor 2a): implicated via orthology, IEA based on Igf2 (Mmu)
- igf2b (insulin like growth factor 2b): implicated via orthology, IEA based on Igf2 (Mmu)
- ins (preproinsulin): implicated via orthology, IEA based on INS (Hsa)
- insb (preproinsulin b): implicated via orthology, IEA based on INS (Hsa)
